Organism: Homo sapiens
Source: Harmonizome dataset GO Biological Process Annotations
Set type: biological process
Association: gene-biological process associations from curated gene annotations
Measurement: association by literature curation

Genes (56):
ANKRD2, ARNT, ATF3, ATF4, ATF6, ATF6B, BACH1, BCLAF1, CA9, CEBPB, CHD6, CHEK1, CITED2, CREB3L1, CREB3L3, CREBBP, CUL2, DDIT3, EGLN1, EGLN2, EGLN3, ELOB, ELOC, EP300, EPAS1,
EPO, HIF1A, HIF1AN, HIF3A, HMOX1, HSPA5, JUN, KLF2, MAPK7, MBTPS2, MT3, MUC1, NCK1, NEDD4, NFE2L2, NOTCH1, RBX1, RGS14, RPS27A, RPS6KA1, RPS6KA3, SIN3A, SIRT2, UBA52, UBB,
UBC, UBE2D1, UBE2D2, UBE2D3, VEGFA, VHL

Gene list: regulation of dna-templated transcription in response to stress
Modulation of the frequency, rate or extent of transcription from a DNA template as a result of a stimulus indicating the organism is under stress. The stress is usually, but not necessarily, exogenous (e.g. temperature, humidity, ionizing radiation). (Gene Ontology, GO_0043620)
Link: http://amigo.geneontology.org/amigo/term/GO:0043620
